negative regulation of vitamin D biosynthetic process (GO:0010957)
Mus musculus, miEAA, GO Annotations indirect mature

microRNAs (8):
mmu-miR-466i-5p, mmu-miR-466d-5p, mmu-miR-134-5p, mmu-miR-30c-5p, mmu-miR-466l-5p, mmu-miR-125b-5p, mmu-miR-30a-5p, mmu-miR-466k
